Relations of Homo sapiens NAT9 in curated interaction databases, through Pathway Commons

NAT9 interacts with ANKRD55 (BioGRID) [PMID 33961781]; BCL7B (BioGRID) [PMID 33961781]; CEP126 (IntAct/BioGRID/HPRD) [PMID 16169070]; CHEK1 (IntAct/BioGRID) [PMID 28514442, 33961781]; CRMP1 (IntAct/BioGRID/HPRD) [PMID 16169070]; CRYAA (BioGRID) [PMID 24453475]; EEF1E1 (IntAct/BioGRID) [PMID 21516116, 25416956]; ENO2 (IntAct/BioGRID/HPRD) [PMID 16169070]; ERG28 (IntAct/BioGRID/HPRD) [PMID 16169070]; FLII (IntAct/BioGRID) [PMID 28514442, 33961781]; GSK3B (IntAct/BioGRID) [PMID 21900206]; LUC7L2 (IntAct/BioGRID/HPRD) [PMID 16169070]; MAPK6 (IntAct/BioGRID) [PMID 21900206]; NUDT18 (IntAct/BioGRID) [PMID 19060904]; PALS2 (IntAct/BioGRID) [PMID 28514442, 33961781]; POTEF (BioGRID) [PMID 33961781]; SMAD1 (BIND/HPRD) [PMID 15761153]; TRIM25 (BioGRID) [PMID 29117863].